cAMP biosynthetic process
Xenopus laevis, Gene Ontology annotations

The chemical reactions and pathways resulting in the formation of the nucleotide cAMP (cyclic AMP, adenosine 3',5'-cyclophosphate).

Identifier: GO:0006171
Synonyms: 3',5' cAMP biosynthesis; 3',5' cAMP biosynthetic process; 3',5'-cAMP biosynthesis; 3',5'-cAMP biosynthetic process; adenosine 3',5'-cyclophosphate biosynthesis; adenosine 3',5'-cyclophosphate biosynthetic process
Parent terms: is a purine ribonucleotide biosynthetic process; is a cyclic nucleotide biosynthetic process; is a cAMP metabolic process
Aspect: biological process
Evidence codes: IEA electronic annotation; ISS sequence or structural similarity

Genes annotated directly (1):
- adcy9.L (adenylate cyclase 9 L homeolog): acts upstream of or within, ISS; IEA

Genes annotated directly: acts upstream of or within, IEA (9):
adcy1.L adcy3.L adcy4.L adcy5.S adcy6.L adcy6.S adcy7.L adcy8.L adcy8.S
